Acute infantile liver failure due to synthesis defect of mtDNA-encoded proteins
Homo sapiens, Orphanet rare diseases and associated genes

A rare mitochondrial respiratory chain deficiency due to TRMU deficiency leading to mitochondrial tRNA synthesis defect and characterized clinically by transient, but life-threatening acute liver failure episodes.

Identifier: ORPHA:217371
Parent terms: is a Mitochondrial disorder due to a defect in mitochondrial protein synthesis; is a Rare metabolic liver disease; is a Genetic parenchymatous liver disease; is a Rare parenchymal liver disease

Associated genes (1):
- TRMU (tRNA mitochondrial 2-thiouridylase): disease-causing germline mutation(s), PMID:19732863
